notochord development (GO:0030903)
Homo sapiens, miEAA, GO Annotations indirect mature

microRNAs (65):
hsa-miR-383-3p, hsa-miR-3175, hsa-miR-3665, hsa-miR-181a-5p, hsa-miR-6757-5p, hsa-miR-1257, hsa-miR-3140-3p, hsa-miR-6721-5p, hsa-miR-450a-1-3p, hsa-miR-125a-3p, hsa-miR-661, hsa-miR-4695-5p, hsa-miR-4266, hsa-miR-513a-5p, hsa-miR-192-5p, hsa-miR-486-3p, hsa-miR-1227-5p, hsa-miR-4284, hsa-miR-3157-5p, hsa-miR-5192, hsa-miR-17-5p, hsa-miR-4453, hsa-miR-215-5p, hsa-miR-135a-3p, hsa-miR-4471,
hsa-miR-3977, hsa-miR-27b-5p, hsa-miR-3155a, hsa-miR-4711-5p, hsa-miR-6749-5p, hsa-miR-29b-3p, hsa-miR-4736, hsa-miR-7155-5p, hsa-miR-5693, hsa-miR-1290, hsa-miR-106a-5p, hsa-miR-627-3p, hsa-miR-3178, hsa-miR-24-3p, hsa-miR-1292-5p, hsa-miR-4538, hsa-miR-8085, hsa-miR-7977, hsa-miR-4779, hsa-miR-3155b, hsa-miR-4260, hsa-miR-92a-3p, hsa-miR-6815-3p, hsa-miR-6852-5p, hsa-miR-4259,
hsa-miR-6798-5p, hsa-miR-4310, hsa-miR-8059, hsa-miR-6731-5p, hsa-miR-18a-3p, hsa-miR-571, hsa-miR-4486, hsa-miR-6885-3p, hsa-miR-513b-3p, hsa-miR-877-3p, hsa-miR-20a-5p, hsa-miR-484, hsa-miR-651-5p, hsa-miR-26b-5p, hsa-miR-7157-5p
